Organism: Schizosaccharomyces pombe
Source: Gene Ontology annotations
Aspect: molecular function
Evidence codes: IBA biological aspect of ancestor; IEA electronic annotation; ISO sequence orthology

Genes annotated directly (3):
- SPOM_SPAC1687.21 (fructose-2,6-bisphosphatase): enables, ISO
- SPOM_SPAC144.17C (6-phosphofructo-2-kinase): enables, IEA; IBA
- fpb26: enables, IEA; IBA

GO term: fructose-2,6-bisphosphate 2-phosphatase activity
Catalysis of the reaction: D-fructose 2,6-bisphosphate + H2O = D-fructose-6-phosphate + phosphate.
Identifier: GO:0004331
Parent terms: is a sugar-phosphatase activity
